Organism: Homo sapiens
Source: miEAA, miRTarBase mature

microRNAs (73):
- hsa-miR-4521
- hsa-miR-21-5p
- hsa-miR-5580-3p
- hsa-miR-548ag
- hsa-miR-6771-3p
- hsa-miR-151a-3p
- hsa-miR-548ba
- hsa-miR-6866-3p
- hsa-miR-345-3p
- hsa-miR-30b-5p
- hsa-miR-4780
- hsa-miR-1179
- hsa-miR-7702
- hsa-miR-30c-5p
- hsa-miR-1228-3p
- hsa-miR-3929
- hsa-miR-4478
- hsa-miR-541-5p
- hsa-miR-4775
- hsa-miR-940
- hsa-miR-3612
- hsa-miR-6801-3p
- hsa-miR-30a-5p
- hsa-miR-623
- hsa-miR-342-3p
- hsa-miR-658
- hsa-miR-6893-5p
- hsa-miR-383-3p
- hsa-miR-25-5p
- hsa-miR-590-3p
- hsa-miR-6807-5p
- hsa-miR-4684-5p
- hsa-miR-650
- hsa-miR-377-5p
- hsa-miR-548ai
- hsa-miR-188-5p
- hsa-miR-6086
- hsa-miR-4443
- hsa-miR-6810-3p
- hsa-miR-6808-5p
- hsa-miR-4649-3p
- hsa-miR-455-3p
- hsa-miR-6499-3p
- hsa-miR-570-5p
- hsa-miR-4768-3p
- hsa-miR-6511a-5p
- hsa-miR-30d-5p
- hsa-miR-665
- hsa-miR-1247-3p
- hsa-miR-6500-3p
- hsa-miR-9-5p
- hsa-miR-331-3p
- hsa-miR-7847-3p
- hsa-miR-5582-3p
- hsa-miR-6866-5p
- hsa-miR-1910-3p
- hsa-miR-6833-5p
- hsa-miR-7977
- hsa-miR-30e-5p
- hsa-miR-520g-5p
- hsa-miR-1292-3p
- hsa-miR-4752
- hsa-miR-3675-3p
- hsa-miR-4722-5p
- hsa-miR-6780b-3p
- hsa-miR-6516-5p
- hsa-miR-7160-5p
- hsa-miR-1283
- hsa-miR-1827
- hsa-miR-615-3p
- hsa-miR-129-5p
- hsa-miR-6841-3p
- hsa-miR-6069

microRNA set: IREB2
